# cyp2c8

Organism: Homo sapiens
Source: Harmonizome dataset GeneRIF Biological Term Annotations
Set type: biological term
Association: gene-biological term associations from literature-supported statements describing functions of genes
Measurement: association by literature curation

cytochrome P450, family 2, subfamily C, polypeptide 8. This gene encodes a member of the cytochrome P450 superfamily of enzymes. The cytochrome P450 proteins are monooxygenases which catalyze many reactions involved in drug metabolism and synthesis of cholesterol, steroids and other lipids. This protein localizes to the endoplasmic reticulum and its expression is induced by phenobarbital. The enzyme is known to metabolize many xenobiotics, including the anticonvulsive drug mephenytoin, benzo(a)pyrene, 7-ethyoxycoumarin, and the anti-cancer drug taxol. This gene is located within a cluster of cytochrome P450 genes on chromosome 10q24. Several transcript variants encoding a few different isoforms have been found for this gene. [provided by RefSeq, Nov 2010] (NCBI Entrez Gene Database, 1558)

Genes (17):
CYP2J2 CYP2C8 CYP3A4 CYP2E1 NR1I2 MIR107 HNF4A CYP2C19 NR1I3 ABCC2 EPHX2 CYP2C9 SLCO1B1 CYP3A5 ABCB1 NR3C1 UGT2B7
